Organism: Homo sapiens
Source: Rat Genome Database disease ontology annotations
Evidence codes: IAGP association of genotype and phenotype

Genes annotated directly (2):
- NBAS (NBAS subunit of NRZ tethering complex): IAGP from ClinVar PMID:24033266
- TRMU (tRNA mitochondrial 2-thiouridylase): IAGP PMID:19732863

Further genes annotated to more specific terms (2):
- RINT1 (RAD50 interactor 1)
- LARS1 (leucyl-tRNA synthetase 1)

Disease: infantile liver failure syndrome
A syndrome that is characterized by acute liver failure, that occurs in the first year of life, which manifests with failure to thrive, hypotonia, moderate global developmental delay, seizures, abnormal liver function tests, microcytic anemia and elevated serum lactate.
Identifier: DOID:0080716
Parent terms: is a syndrome; is a Acute Liver Failure
Child terms with annotated genes: infantile liver failure syndrome 1 (1); Infantile Liver Failure Syndrome 2 (1); Infantile Liver Failure Syndrome 3 (1)
